# body weight

Organism: Homo sapiens
Source: Harmonizome dataset GAD Gene-Disease Associations
Set type: disease
Association: gene-disease associations curated from genetic association studies
Measurement: genetic association by data aggregation from genome-wide association and other genetic association studies

The mass or quantity of heaviness of an individual. It is expressed by units of pounds or kilograms. (Experimental Factor Ontology, EFO_0004338)

Genes (261):
ABCB1 ABCC2 ABCC5 ADAM22 ADAMTS14 ADGRV1 ADRA1A ADRB2 AKAP6 ANAPC4 ANKH APOE ARB2A ARHGAP15 ARL15 ASAP2 ASIC2 ASTN1 ATP8A2 ATRNL1 ATXN1 ATXN7 BBX BDNF BICD1
BNC2 BPGM BPIFA3 CACNA2D3 CALCR CAPN13 CASP5 CCDC171 CCND3 CDC7 CENPM CEP112 CEP120 CETP CFAP44 CHD7 CHN2 CLCN7 CMYA5 CNTF CNTFR CNTN3 CNTNAP2 COL10A1 COMT
CPNE4 CRIM1 CSMD1 CTNNA2 CTNNA3 CTSC CYFIP2 CYP1A1 CYP1A2 CYP2C19 CYP2C9 CYP2D6 CYP3A4 CYP3A5 DDO DIPK1C DLEU1 DLG2 DMD DNAH6 DNAJC6 DOCK1 DPYD DUSP29 DYNC2I1
EHF ELP1 EPAS1 EPHX1 EPS8L2 ERBB4 ERC1 EXOC4 FABP1 FGF14 FHIT FLT1 FMN2 FRMD6 FTO GABPB1 GAD2 GALNTL6 GDAP1 GHR GIMAP7 GNAS GPLD1 GPR176 GRIA1
GRID1 GRIK1 GRM7 GSTA1 GSTM1 GSTP1 GZF1 HDAC4 HDAC9 HELZ HSPH1 HTR2C IFI27L1 IGF1 IL15 IL22RA2 INSIG2 IRS2 ITGBL1 KAZN KCMF1 KCNH1 KCNH7 KCNJ9 KIF18A
LAMA2 LDLRAD4 LEPR LGALS3 LHFPL6 LPP LRBA LRPPRC LTBP1 LYN MAX MC3R MCTP1 MCTP2 MDN1 MLIP MOXD1 MTHFD1L MTHFR MYO18B MYO1B MYO3B MYRF NBEA NDUFAF2
NFIB NFKB1 NGF NGFR NHS NKAIN2 NMUR2 NPAS3 NR1H4 NR1I2 NR2C2 NR5A2 NRG2 NRG3 NRIP1 NRP1 NT5DC1 NTF3 NTF4 NTRK1 NTRK2 NTRK3 NUP93 PAK5 PAWR
PDE6H PDHX PKP1 PLCB4 PLEKHA5 PLSCR2 PNPT1 POFUT3 PPARG PPM1H PPP1R37 PPP2R2C PPP4R3B PRKDC PRKN PTPRD PTPRM PZP RAB28 RAB3GAP2 RASSF6 RASSF8 RBFOX3 RBM19 RGS8
RIT2 ROBO2 RXRA SAMSN1 SCAPER SCFD2 SEC16B SEMA5A SEZ6L2 SFMBT1 SH2B1 SHOC1 SLC16A12 SLC24A2 SLC33A1 SLC35A5 SLC37A1 SLC6A4 SLF2 SMOC1 SPEF2 SPRN SPTSSB STPG4 SYN3
SYT1 TAS2R38 TBC1D1 TCF7L1 TCN1 TDRD5 TENT4B TGM1 THSD4 THSD7A THSD7B TMEM117 TMEM236 TMEM47 TMEM81 TMTC1 TPD52L1 TRIM24 TRPM3 TSPAN11 TUT7 UGT1A4 UGT1A8 UGT1A9 UGT2B7
UNC13C USP34 UVRAG VDR VKORC1 VWA8 WDR70 WLS WWOX ZMIZ1 ZNF135
